T helper 1(Th1) cell, Blood
Homo sapiens, CellMarker 2.0

Cell Ontology: CL:0000545
Papers: Multimodal single-cell approaches shed light on T cell heterogeneity. Current opinion in immunology 2019 (PMID 31430664) | Follicular T helper(Th) cell shape the HCV-specific CD4+ T cell repertoire after virus elimination. The Journal of clinical investigation 2019 (PMID 31697649) | Regulatory T Cells as Predictors of Clinical Course in Hospitalised COVID-19 Patients. Frontiers in immunology 2021 (PMID 34925369) | Single-cell eQTL analysis of activated T cell subsets reveals activation and cell type-dependent effects of disease-risk variants. Science immunology 2022 (PMID 35213211)
Tissue: Blood
Condition: normal

Marker genes (7):
- IFN-y: review (PMID 31430664)
- CCR6 (C-C motif chemokine receptor 6): experiment (PMID 34925369)
- CXCR5 (C-X-C motif chemokine receptor 5): experiment (PMID 31697649)
- CCL4 (C-C motif chemokine ligand 4): experiment (PMID 35213211)
- CD4 (CD4 molecule): experiment (PMID 34925369)
- CCR4 (C-C motif chemokine receptor 4): experiment (PMID 34925369)
- IFNG (interferon gamma): experiment (PMID 35213211)
